Organism: Homo sapiens
Source: miEAA, miRPathDB GO Biological process mature

microRNAs (12):
- hsa-miR-124-3p
- hsa-miR-125b-5p
- hsa-miR-146a-5p
- hsa-miR-155-5p
- hsa-miR-203a-3p
- hsa-miR-223-3p
- hsa-miR-23a-3p
- hsa-miR-26a-5p
- hsa-miR-451a
- hsa-miR-4720-3p
- hsa-miR-4804-3p
- hsa-miR-9-5p

microRNA set: response to interleukin-6
